Organism: Canis lupus familiaris
Source: Gene Ontology annotations
Aspect: biological process
Evidence codes: IEA electronic annotation

Genes annotated directly (3):
- SLC29A1 (solute carrier family 29 member 1): involved in, IEA
- SLC29A2 (solute carrier family 29 member 2): involved in, IEA
- SLC29A3 (solute carrier family 29 member 3): involved in, IEA

GO term: guanine transmembrane transport
The process in which guanine is transported across a membrane.
Identifier: GO:1903716
Parent terms: is a guanine transport; is a purine nucleobase transmembrane transport
